protein phosphatase 2A binding (GO:0051721)
Homo sapiens, miEAA, GO Annotations indirect mature

microRNAs (742):
hsa-let-7a-5p, hsa-let-7b-5p, hsa-let-7c-3p, hsa-let-7c-5p, hsa-let-7d-5p, hsa-let-7e-5p, hsa-let-7f-5p, hsa-let-7g-5p, hsa-let-7i-5p, hsa-miR-1-3p, hsa-miR-100-5p, hsa-miR-105-5p, hsa-miR-106a-3p, hsa-miR-106a-5p, hsa-miR-106b-3p, hsa-miR-106b-5p, hsa-miR-107, hsa-miR-10b-3p, hsa-miR-10b-5p, hsa-miR-1178-5p, hsa-miR-1182, hsa-miR-1183, hsa-miR-1200, hsa-miR-1203, hsa-miR-1207-5p,
hsa-miR-122-5p, hsa-miR-1224-3p, hsa-miR-1225-3p, hsa-miR-1228-3p, hsa-miR-1229-5p, hsa-miR-1231, hsa-miR-1233-5p, hsa-miR-1236-5p, hsa-miR-1238-3p, hsa-miR-124-3p, hsa-miR-1245a, hsa-miR-1247-3p, hsa-miR-1249-5p, hsa-miR-1251-5p, hsa-miR-1252-3p, hsa-miR-1253, hsa-miR-125a-5p, hsa-miR-125b-1-3p, hsa-miR-125b-2-3p, hsa-miR-125b-5p, hsa-miR-1264, hsa-miR-1266-5p, hsa-miR-127-5p, hsa-miR-1271-5p, hsa-miR-1275,
hsa-miR-1277-5p, hsa-miR-1281, hsa-miR-1285-3p, hsa-miR-1286, hsa-miR-129-5p, hsa-miR-1293, hsa-miR-1296-3p, hsa-miR-1297, hsa-miR-1301-5p, hsa-miR-1304-3p, hsa-miR-1305, hsa-miR-1307-3p, hsa-miR-130a-3p, hsa-miR-130b-3p, hsa-miR-130b-5p, hsa-miR-132-3p, hsa-miR-132-5p, hsa-miR-1321, hsa-miR-1323, hsa-miR-1343-3p, hsa-miR-1343-5p, hsa-miR-135a-5p, hsa-miR-135b-5p, hsa-miR-139-5p, hsa-miR-140-3p,
hsa-miR-141-5p, hsa-miR-142-3p, hsa-miR-1468-3p, hsa-miR-1470, hsa-miR-149-3p, hsa-miR-149-5p, hsa-miR-150-3p, hsa-miR-150-5p, hsa-miR-151a-5p, hsa-miR-153-3p, hsa-miR-155-3p, hsa-miR-155-5p, hsa-miR-15a-5p, hsa-miR-15b-5p, hsa-miR-16-5p, hsa-miR-17-5p, hsa-miR-181a-2-3p, hsa-miR-182-5p, hsa-miR-1827, hsa-miR-183-5p, hsa-miR-184, hsa-miR-185-3p, hsa-miR-185-5p, hsa-miR-186-3p, hsa-miR-186-5p,
hsa-miR-18a-3p, hsa-miR-18a-5p, hsa-miR-1909-3p, hsa-miR-190a-3p, hsa-miR-1910-3p, hsa-miR-1911-3p, hsa-miR-1915-5p, hsa-miR-193b-3p, hsa-miR-194-3p, hsa-miR-196a-5p, hsa-miR-196b-5p, hsa-miR-197-3p, hsa-miR-197-5p, hsa-miR-1972, hsa-miR-19a-3p, hsa-miR-19b-3p, hsa-miR-200a-3p, hsa-miR-200c-3p, hsa-miR-203a-3p, hsa-miR-205-3p, hsa-miR-206, hsa-miR-20a-5p, hsa-miR-20b-5p, hsa-miR-21-5p, hsa-miR-211-3p,
hsa-miR-2110, hsa-miR-212-5p, hsa-miR-214-3p, hsa-miR-214-5p, hsa-miR-215-3p, hsa-miR-216b-3p, hsa-miR-218-2-3p, hsa-miR-218-5p, hsa-miR-221-3p, hsa-miR-222-3p, hsa-miR-223-3p, hsa-miR-2276-3p, hsa-miR-23b-3p, hsa-miR-24-3p, hsa-miR-2467-3p, hsa-miR-25-3p, hsa-miR-2682-5p, hsa-miR-26a-1-3p, hsa-miR-26a-5p, hsa-miR-26b-5p, hsa-miR-27a-3p, hsa-miR-27b-3p, hsa-miR-28-3p, hsa-miR-28-5p, hsa-miR-299-5p,
hsa-miR-29b-1-5p, hsa-miR-300, hsa-miR-301a-3p, hsa-miR-301b-3p, hsa-miR-302a-3p, hsa-miR-302b-3p, hsa-miR-302c-3p, hsa-miR-302d-3p, hsa-miR-302e, hsa-miR-3065-5p, hsa-miR-30a-3p, hsa-miR-30a-5p, hsa-miR-30b-5p, hsa-miR-30c-5p, hsa-miR-30d-3p, hsa-miR-30d-5p, hsa-miR-30e-3p, hsa-miR-30e-5p, hsa-miR-3117-5p, hsa-miR-3120-3p, hsa-miR-3120-5p, hsa-miR-3123, hsa-miR-3124-3p, hsa-miR-3132, hsa-miR-3135b,
hsa-miR-3140-3p, hsa-miR-3144-5p, hsa-miR-3146, hsa-miR-3150a-3p, hsa-miR-3157-3p, hsa-miR-3157-5p, hsa-miR-3164, hsa-miR-3165, hsa-miR-3173-3p, hsa-miR-3175, hsa-miR-3176, hsa-miR-3177-5p, hsa-miR-3179, hsa-miR-3183, hsa-miR-3184-5p, hsa-miR-3187-5p, hsa-miR-3189-5p, hsa-miR-3190-3p, hsa-miR-3190-5p, hsa-miR-3191-3p, hsa-miR-3192-5p, hsa-miR-3194-3p, hsa-miR-3198, hsa-miR-3199, hsa-miR-32-5p,
hsa-miR-3201, hsa-miR-3202, hsa-miR-320a-3p, hsa-miR-324-5p, hsa-miR-326, hsa-miR-329-3p, hsa-miR-330-3p, hsa-miR-330-5p, hsa-miR-331-3p, hsa-miR-335-3p, hsa-miR-335-5p, hsa-miR-338-3p, hsa-miR-339-3p, hsa-miR-342-3p, hsa-miR-34a-5p, hsa-miR-34b-3p, hsa-miR-34b-5p, hsa-miR-34c-3p, hsa-miR-34c-5p, hsa-miR-3529-3p, hsa-miR-3606-5p, hsa-miR-3612, hsa-miR-3614-5p, hsa-miR-3616-3p, hsa-miR-362-3p,
hsa-miR-3622b-5p, hsa-miR-363-5p, hsa-miR-3652, hsa-miR-3654, hsa-miR-3659, hsa-miR-365a-5p, hsa-miR-365b-5p, hsa-miR-3662, hsa-miR-3663-5p, hsa-miR-3664-3p, hsa-miR-3666, hsa-miR-3667-3p, hsa-miR-3672, hsa-miR-3677-5p, hsa-miR-3678-3p, hsa-miR-3680-3p, hsa-miR-3690, hsa-miR-370-3p, hsa-miR-371a-5p, hsa-miR-371b-5p, hsa-miR-372-3p, hsa-miR-372-5p, hsa-miR-373-3p, hsa-miR-373-5p, hsa-miR-374b-3p,
hsa-miR-374c-3p, hsa-miR-375-3p, hsa-miR-376a-3p, hsa-miR-377-3p, hsa-miR-377-5p, hsa-miR-378a-5p, hsa-miR-383-3p, hsa-miR-3907, hsa-miR-3911, hsa-miR-3922-3p, hsa-miR-3922-5p, hsa-miR-3925-5p, hsa-miR-3926, hsa-miR-3927-3p, hsa-miR-3935, hsa-miR-3941, hsa-miR-3942-3p, hsa-miR-3976, hsa-miR-423-5p, hsa-miR-4252, hsa-miR-4253, hsa-miR-4254, hsa-miR-4257, hsa-miR-4265, hsa-miR-4270,
hsa-miR-4271, hsa-miR-4275, hsa-miR-4276, hsa-miR-4278, hsa-miR-4282, hsa-miR-4283, hsa-miR-4284, hsa-miR-4286, hsa-miR-4287, hsa-miR-4294, hsa-miR-4295, hsa-miR-4300, hsa-miR-4306, hsa-miR-4309, hsa-miR-4312, hsa-miR-4313, hsa-miR-432-5p, hsa-miR-4323, hsa-miR-4324, hsa-miR-4326, hsa-miR-4328, hsa-miR-4424, hsa-miR-4428, hsa-miR-4430, hsa-miR-4434,
hsa-miR-4438, hsa-miR-4441, hsa-miR-4446-3p, hsa-miR-4452, hsa-miR-4457, hsa-miR-4458, hsa-miR-4463, hsa-miR-4465, hsa-miR-4469, hsa-miR-4476, hsa-miR-4477a, hsa-miR-4477b, hsa-miR-4483, hsa-miR-4485-5p, hsa-miR-4492, hsa-miR-4494, hsa-miR-4496, hsa-miR-4498, hsa-miR-449b-3p, hsa-miR-449c-5p, hsa-miR-4500, hsa-miR-4501, hsa-miR-4505, hsa-miR-4508, hsa-miR-450b-5p,
hsa-miR-4510, hsa-miR-4511, hsa-miR-4516, hsa-miR-4518, hsa-miR-451a, hsa-miR-4524a-5p, hsa-miR-4524b-5p, hsa-miR-4525, hsa-miR-4527, hsa-miR-4531, hsa-miR-4539, hsa-miR-454-3p, hsa-miR-455-3p, hsa-miR-4637, hsa-miR-4638-5p, hsa-miR-4642, hsa-miR-4644, hsa-miR-4650-5p, hsa-miR-4651, hsa-miR-4652-5p, hsa-miR-4653-3p, hsa-miR-4658, hsa-miR-4659a-3p, hsa-miR-4659b-3p, hsa-miR-4663,
hsa-miR-4665-5p, hsa-miR-4667-3p, hsa-miR-4667-5p, hsa-miR-4668-5p, hsa-miR-4675, hsa-miR-4682, hsa-miR-4685-3p, hsa-miR-4688, hsa-miR-4693-3p, hsa-miR-4695-5p, hsa-miR-4697-3p, hsa-miR-4698, hsa-miR-4699-3p, hsa-miR-4700-5p, hsa-miR-4708-5p, hsa-miR-4712-3p, hsa-miR-4716-3p, hsa-miR-4717-5p, hsa-miR-4719, hsa-miR-4722-5p, hsa-miR-4723-3p, hsa-miR-4723-5p, hsa-miR-4724-5p, hsa-miR-4725-3p, hsa-miR-4728-5p,
hsa-miR-4733-5p, hsa-miR-4736, hsa-miR-4738-3p, hsa-miR-4739, hsa-miR-4740-3p, hsa-miR-4741, hsa-miR-4742-3p, hsa-miR-4753-3p, hsa-miR-4753-5p, hsa-miR-4755-3p, hsa-miR-4756-5p, hsa-miR-4757-5p, hsa-miR-4758-3p, hsa-miR-4761-3p, hsa-miR-4762-5p, hsa-miR-4763-3p, hsa-miR-4764-3p, hsa-miR-4768-3p, hsa-miR-4772-3p, hsa-miR-4775, hsa-miR-4786-3p, hsa-miR-4789-3p, hsa-miR-4791, hsa-miR-4793-5p, hsa-miR-4795-3p,
hsa-miR-4795-5p, hsa-miR-4796-3p, hsa-miR-4804-5p, hsa-miR-484, hsa-miR-485-5p, hsa-miR-486-3p, hsa-miR-486-5p, hsa-miR-487b-3p, hsa-miR-488-3p, hsa-miR-490-5p, hsa-miR-491-3p, hsa-miR-491-5p, hsa-miR-493-3p, hsa-miR-495-3p, hsa-miR-496, hsa-miR-499a-3p, hsa-miR-499b-3p, hsa-miR-5000-5p, hsa-miR-5001-3p, hsa-miR-5001-5p, hsa-miR-5003-3p, hsa-miR-5003-5p, hsa-miR-5008-3p, hsa-miR-500a-3p, hsa-miR-500b-3p,
hsa-miR-5010-5p, hsa-miR-5011-5p, hsa-miR-504-3p, hsa-miR-504-5p, hsa-miR-505-5p, hsa-miR-506-3p, hsa-miR-507, hsa-miR-508-3p, hsa-miR-510-3p, hsa-miR-512-3p, hsa-miR-513b-3p, hsa-miR-514a-3p, hsa-miR-514b-3p, hsa-miR-515-5p, hsa-miR-517-5p, hsa-miR-5186, hsa-miR-5189-5p, hsa-miR-518a-5p, hsa-miR-518c-3p, hsa-miR-518d-5p, hsa-miR-518e-5p, hsa-miR-518f-5p, hsa-miR-5193, hsa-miR-5196-3p, hsa-miR-5197-3p,
hsa-miR-5197-5p, hsa-miR-519a-5p, hsa-miR-519b-5p, hsa-miR-519c-5p, hsa-miR-519d-3p, hsa-miR-519d-5p, hsa-miR-519e-5p, hsa-miR-520a-3p, hsa-miR-520b-3p, hsa-miR-520c-3p, hsa-miR-520c-5p, hsa-miR-520d-3p, hsa-miR-520e-3p, hsa-miR-520g-3p, hsa-miR-520g-5p, hsa-miR-520h, hsa-miR-522-5p, hsa-miR-523-5p, hsa-miR-526a-5p, hsa-miR-526b-3p, hsa-miR-527, hsa-miR-539-5p, hsa-miR-542-5p, hsa-miR-544b, hsa-miR-545-3p,
hsa-miR-548a-3p, hsa-miR-548aa, hsa-miR-548ac, hsa-miR-548aj-5p, hsa-miR-548ao-5p, hsa-miR-548ap-3p, hsa-miR-548ar-3p, hsa-miR-548at-3p, hsa-miR-548aw, hsa-miR-548ax, hsa-miR-548ay-3p, hsa-miR-548az-3p, hsa-miR-548bb-3p, hsa-miR-548d-3p, hsa-miR-548e-3p, hsa-miR-548f-3p, hsa-miR-548f-5p, hsa-miR-548g-5p, hsa-miR-548h-3p, hsa-miR-548n, hsa-miR-548o-3p, hsa-miR-548q, hsa-miR-548s, hsa-miR-548t-3p, hsa-miR-548x-5p,
hsa-miR-548z, hsa-miR-552-5p, hsa-miR-554, hsa-miR-557, hsa-miR-5582-3p, hsa-miR-5584-5p, hsa-miR-5587-3p, hsa-miR-5591-5p, hsa-miR-561-3p, hsa-miR-562, hsa-miR-564, hsa-miR-568, hsa-miR-5681a, hsa-miR-5681b, hsa-miR-5682, hsa-miR-5688, hsa-miR-5691, hsa-miR-5693, hsa-miR-5695, hsa-miR-5698, hsa-miR-5702, hsa-miR-5703, hsa-miR-574-5p, hsa-miR-577, hsa-miR-5787,
hsa-miR-580-3p, hsa-miR-583, hsa-miR-584-3p, hsa-miR-584-5p, hsa-miR-585-5p, hsa-miR-590-3p, hsa-miR-593-3p, hsa-miR-593-5p, hsa-miR-603, hsa-miR-605-5p, hsa-miR-606, hsa-miR-607, hsa-miR-6074, hsa-miR-6077, hsa-miR-608, hsa-miR-6083, hsa-miR-6085, hsa-miR-6086, hsa-miR-6090, hsa-miR-612, hsa-miR-6124, hsa-miR-6127, hsa-miR-6129, hsa-miR-613, hsa-miR-6130,
hsa-miR-6133, hsa-miR-6134, hsa-miR-616-5p, hsa-miR-618, hsa-miR-621, hsa-miR-622, hsa-miR-625-5p, hsa-miR-626, hsa-miR-627-3p, hsa-miR-630, hsa-miR-637, hsa-miR-638, hsa-miR-640, hsa-miR-6499-3p, hsa-miR-650, hsa-miR-6500-3p, hsa-miR-6501-3p, hsa-miR-6502-5p, hsa-miR-6503-5p, hsa-miR-6504-3p, hsa-miR-651-3p, hsa-miR-6510-5p, hsa-miR-6511a-5p, hsa-miR-6513-3p, hsa-miR-6516-5p,
hsa-miR-652-3p, hsa-miR-656-3p, hsa-miR-659-3p, hsa-miR-660-3p, hsa-miR-663a, hsa-miR-665, hsa-miR-670-3p, hsa-miR-6715a-3p, hsa-miR-6722-3p, hsa-miR-6726-5p, hsa-miR-6730-5p, hsa-miR-6731-5p, hsa-miR-6732-5p, hsa-miR-6734-3p, hsa-miR-6735-5p, hsa-miR-6737-3p, hsa-miR-6741-3p, hsa-miR-6741-5p, hsa-miR-6743-5p, hsa-miR-6744-3p, hsa-miR-6745, hsa-miR-6748-5p, hsa-miR-6749-3p, hsa-miR-6751-5p, hsa-miR-6752-5p,
hsa-miR-6754-5p, hsa-miR-6756-5p, hsa-miR-6757-5p, hsa-miR-6758-5p, hsa-miR-6759-3p, hsa-miR-676-5p, hsa-miR-6760-5p, hsa-miR-6763-5p, hsa-miR-6766-5p, hsa-miR-6769a-5p, hsa-miR-6769b-3p, hsa-miR-6769b-5p, hsa-miR-6773-3p, hsa-miR-6778-3p, hsa-miR-6778-5p, hsa-miR-6780b-5p, hsa-miR-6783-3p, hsa-miR-6784-5p, hsa-miR-6785-5p, hsa-miR-6789-3p, hsa-miR-6790-3p, hsa-miR-6790-5p, hsa-miR-6791-3p, hsa-miR-6792-5p, hsa-miR-6794-5p,
hsa-miR-6797-5p, hsa-miR-6803-5p, hsa-miR-6805-3p, hsa-miR-6805-5p, hsa-miR-6807-5p, hsa-miR-6808-3p, hsa-miR-6808-5p, hsa-miR-6809-3p, hsa-miR-6810-5p, hsa-miR-6813-3p, hsa-miR-6813-5p, hsa-miR-6817-3p, hsa-miR-6820-3p, hsa-miR-6821-3p, hsa-miR-6825-5p, hsa-miR-6827-5p, hsa-miR-6829-3p, hsa-miR-6831-5p, hsa-miR-6833-5p, hsa-miR-6835-5p, hsa-miR-6836-3p, hsa-miR-6840-3p, hsa-miR-6842-5p, hsa-miR-6843-3p, hsa-miR-6845-3p,
hsa-miR-6847-5p, hsa-miR-6848-3p, hsa-miR-6856-5p, hsa-miR-6858-3p, hsa-miR-6860, hsa-miR-6862-5p, hsa-miR-6864-3p, hsa-miR-6864-5p, hsa-miR-6867-3p, hsa-miR-6868-3p, hsa-miR-6870-5p, hsa-miR-6873-3p, hsa-miR-6873-5p, hsa-miR-6875-3p, hsa-miR-6876-3p, hsa-miR-6876-5p, hsa-miR-6878-3p, hsa-miR-6878-5p, hsa-miR-6879-3p, hsa-miR-6880-5p, hsa-miR-6881-3p, hsa-miR-6882-5p, hsa-miR-6883-5p, hsa-miR-6886-3p, hsa-miR-6889-3p,
hsa-miR-6890-3p, hsa-miR-6891-5p, hsa-miR-6893-5p, hsa-miR-6895-3p, hsa-miR-7-1-3p, hsa-miR-7-2-3p, hsa-miR-7-5p, hsa-miR-708-3p, hsa-miR-708-5p, hsa-miR-7110-3p, hsa-miR-7110-5p, hsa-miR-7111-3p, hsa-miR-7111-5p, hsa-miR-7113-3p, hsa-miR-7150, hsa-miR-7151-3p, hsa-miR-7155-5p, hsa-miR-7157-3p, hsa-miR-7160-5p, hsa-miR-7515, hsa-miR-758-3p, hsa-miR-758-5p, hsa-miR-762, hsa-miR-767-5p, hsa-miR-7843-3p,
hsa-miR-7844-5p, hsa-miR-7853-5p, hsa-miR-7854-3p, hsa-miR-7973, hsa-miR-7977, hsa-miR-802, hsa-miR-8052, hsa-miR-8055, hsa-miR-8057, hsa-miR-8063, hsa-miR-8064, hsa-miR-8065, hsa-miR-8071, hsa-miR-8077, hsa-miR-8079, hsa-miR-8085, hsa-miR-8087, hsa-miR-8089, hsa-miR-8485, hsa-miR-873-3p, hsa-miR-873-5p, hsa-miR-874-3p, hsa-miR-877-3p, hsa-miR-9-3p, hsa-miR-9-5p,
hsa-miR-920, hsa-miR-92a-1-5p, hsa-miR-92a-2-5p, hsa-miR-92a-3p, hsa-miR-92b-3p, hsa-miR-93-3p, hsa-miR-93-5p, hsa-miR-935, hsa-miR-937-5p, hsa-miR-938, hsa-miR-939-5p, hsa-miR-940, hsa-miR-941, hsa-miR-942-5p, hsa-miR-9500, hsa-miR-96-5p, hsa-miR-98-5p
